protein-N(PI)-phosphohistidine-mannose phosphotransferase system transporter activity
Escherichia coli K-12, Gene Ontology annotations

Catalysis of the PEP-dependent, phosphoryl transfer-driven transport of substances across a membrane according to the reaction: D-mannose(out) + N(pros)-phospho-L-histidyl-[protein] = D-mannose 6-phosphate(in) + L-histidyl-[protein]. This differs from primary and secondary active transport in that the solute is modified during transport.

Identifier: GO:0022870
Synonyms: mannose PTS transporter activity
Parent terms: is a protein-N(PI)-phosphohistidine-carbohydrate phosphotransferase activity; is a mannose transmembrane transporter activity
Aspect: molecular function
Evidence codes: IBA biological aspect of ancestor; IDA direct assay; IEA electronic annotation; NAS non-traceable author statement

Genes annotated directly (4):
- manX (mannose-specific PTS enzyme IIAB component): enables, IDA PMID:5545083; IEA
- agaD (cryptic galactosamine-specific PTS enzyme IID component): enables, IBA
- manY (mannose-specific PTS enzyme IIC component): enables, IDA PMID:2951378; IBA
- manZ (mannose-specific PTS enzyme IID component): enables, IDA PMID:2999119; IBA

Complexes and other annotated entities (1):
- D-mannose-specific enzyme II complex: enables, NAS PMID:2951378
